Organism: Homo sapiens
Source: miEAA, GO Annotations indirect mature

microRNAs (1):
hsa-miR-29b-3p

microRNA set: negative regulation of T-helper 17 cell lineage commitment (GO:2000329)
